# E2F1 (E2F transcription factor 1) (part 8 of 8)

Organism: Homo sapiens
Source: UniBind robust binding sites
Method: ChIP-seq peaks with a well-placed motif match, within 1000 bases of a transcription start site; from most of the collection's experiments

Genes with a site, most supported first, continued:
AC010542.2, LRRC36, KCTD19, ENSG00000279122, ENSG00000261348, AC116667.1, CDH13, ENSG00000261471, FOXC2, ENSG00000260944, FOXL1, AC138512.1, LOC101927793, ENSG00000287351, DBNDD1, ENSG00000279040, ENSG00000279340, SPATA22, C17orf107, ENSG00000215067, RNASEK, CHRNB1, SOX15, AC129492.2, TMEM220,
TMEM220-AS1, ENSG00000285220, TEKT3, EVPLL, FOXO3B, ZNF286B, ENSG00000289213, AC115989.1, SARM1, RAB34, C17orf75, ASIC2, ENSG00000267312, RASL10B, HNF1B, RAMP2, RAMP2-AS1, RND2, WHSC1L2P, RNU6-453P, MIR6784, ENSG00000264589, MAPT-IT1, PRR15L, HOXB-AS1,
IGF2BP1, AC091133.3, ENSG00000251461, RNU6-826P, ENSG00000279036, MYCBPAP, AC021491.1, AC015845.2, ENSG00000279069, MIR142, MIR142HG, RNU1-108P, ENSG00000271919, ACE, LIMD2, ENSG00000279369, AC006947.1, LINC00469, GRIN2C, MXRA7, AC021683.5, C1QTNF1, LMTK1, PVALEF, AC145207.2,
ADCYAP1, ENSG00000265179, DLGAP1, AP005264.1, ENSG00000267239, ENSG00000228835, AC011815.2, SLC14A2, RNF152, ENSG00000264845, ENSG00000264340, ZNF516, ENSG00000266256, PRTN3, KISS1R, ENSG00000248015, APC2, AC005256.1, CD70, ZNF560, AC008567.2, ENSG00000291231, ENSG00000230310, PALM3, ENSG00000266913,
PGLYRP2, HSH2D, IL12RB1, ZNF253, ZNF492, ENSG00000283403, LOC100420587, ZBTB32, ENSG00000266973, ENSG00000279936, ZNF571-AS1, WDR87BP, NCCRP1, ENSG00000268510, ENSG00000290031, DLL3, CCNP, ENSG00000255730, PLAUR, ZNF225-AS1, CCDC8, PRKD2, ENSG00000278999, KLK6, ZNF534,
ENSG00000269842, ENSG00000267265, PTPRH, ZNF579, NLRP11, ENSG00000268660, AC010729.2, ENSG00000232044, ENSG00000290050, ENSG00000236008, AC104794.3, CYS1, SNORA80B, GACAT3, RAD51AP2, FNDC4, CLIP4, LINC02613, SLC8A1, ENSG00000288992, ENSG00000232202, LINC01833, ENSG00000274547, BCYRN1, CNRIP1,
CYP26B1, NOTO, TACR1-AS1, EVA1A, CAPG, ENSG00000229498, MRPL35, IGKC, ENSG00000214330, CYP4F32P, FAM95A, AC103563.2, ITPRIPL1, FAHD2B, ENSG00000279791, AC011593.1, ROSSALIND, IL1RN, PAX8-AS1, DPP10, SCTR-AS1, TFCP2L1, LINC01856, ENSG00000231240, NCKAP5,
LRP1B, ENSG00000232238, ENSG00000283228, GALNT13, AC074099.1, SLC4A10, RN7SKP152, LRP2, ENSG00000231550, HOXD13, FRZB, DUSP19, AKAP19, FAM237A, H3P9, ENSG00000272237, TWIST2, ENSG00000274949, PAK5, LOC107985433, ENSG00000181741, AL109923.1, PROCR, ENSG00000237555, JPH2,
CD40, TSHZ2, ENSG00000231703, BMP7, LOC112268270, SPO11, PCK1, GNAS-AS1, ENSG00000274491, ENSG00000275069, MIR3195, ENSG00000273812, ENSG00000289634, SLC17A9, AL096828.6, IQSEC3P3, ENSG00000279579, AP000282.1, LINC01436, KCNJ6, PDE9A, ENSG00000288593, AP001063.1, MIR6815, LOC101928796,
PRAME, PRAME-AS, RNF185, MIR3928, LARGE1-AS1, NCF4, APOBEC3C, ENSG00000284554, PARVG, MOV10L1, CAND2, COL7A1, ADAMTS9-AS2, LOC105377155, LOC124909396, ENSG00000239828, AC078980.1, ENSG00000240766, CD200, EFCC1, KY, GRK7, RNU6-1105P, GPS2P2, LOC102724877,
APOD, NRROS, ENSG00000288990, AC128709.1, ENSG00000289414, HTRA3, ENSG00000246095, BST1, CD38, ENSG00000286596, RPL37P14, ENSG00000287182, TMEM33, ENSG00000249771, ENSG00000285454, ENSG00000285711, LOC105377261, NAA11, PRKG2, RPL7AP26, ENSG00000284968, GPRIN3, DAPP1, AC004069.1, COL25A1,
COL25A1-DT, FGF2, PCDH10, PCDH10-DT, PABPC4L, PES1P1, AC015631.1, ENSG00000249819, LINC01098, SORBS2-AS1, ADCY2, CFAP90, MIR6131, LINC02103, ENSG00000162685, ENSG00000226400, ENSG00000277878, CDH6, RNU6-923P, NDUFS4, ENSG00000248727, CMYA5, VCAN, GLRX, PCSK1,
LOC124900192, ADAMTS19, ENSG00000249421, ENSG00000251680, PCDHA3, PCDHA13, ENSG00000278901, PCDHAC2, AC010223.1, PCDHB1-AS1, AC244517.9, PCDHB2, PCDHGA9, RN7SL68P, ENSG00000253865, SPARC, TTC1, MIR3142HG, LINC01944, ARL10, RPS20P17, CCDC86P2, ADAMTS2, SNORD95, FOXF2,
MIR6720, SERPINB9, AL136361.1, ENSG00000219993, AL157373.2, H1-1, ENSG00000286819, Z98745.2, LINC00533, ENSG00000204709, HLA-F, ENSG00000225864, HLA-L, LY6G5C, VWA7, HSD17B8, SCUBE3, ENSG00000231881, PLA2G7, RIPPLY2, AL139232.1, GJB7, ENSG00000283010, GJA1, EYA4,
AL023693.1, FNDC1, FNDC1-AS1, AMZ1, GPNMB, HOXA10-HOXA9, RNF138P2, LOC100130849, INTS4P1, CLDN4, MAGI2-AS3, SEMA3E, CDK6-AS1, PEG10, DLX6, BHLHA15, TRIP6, MIR6875, ACHE, AC073517.1, SLC26A5-AS1, WNT16, TMEM229A, AC006148.1, RNA5SP242,
RNA5SP243, AC011005.4, CHRM2, KLRG2, EPHA1, AC010973.2, SHH, ENSG00000288985, ENSG00000227203, LOXL2-AS1, STC1, ENSG00000233170, ENSG00000254314, ADHFE1, ENSG00000285791, AC009879.4, TCF24, ENSG00000253919, ENSG00000275386, TSPYL5, ENSG00000251003, AC055788.1, SACK1A, ENSG00000253258, LOC101927588,
TYW2, LOC101927822, LINC02055, KCNK9, AL158832.1, LOC124902108, DMRT1, DMRT3, IL33, RNU6-319P, HACD4, UBE2R2-AS1, NPR2, SPAG8, ENSG00000183148, BX664727.3, ENSG00000291287, AL353626.1, ENSG00000276963, PGM5, KLF9, PCAT7, TAL2, SVEP1, TRAF1,
LHX6, LHX2-AS1, ANGPTL2, QRFP, AL157938.4, NTNG2, LOC107987142, ASB9, CA5B, ENSG00000289237, ENSG00000233928, AL591378.1, TIMP1, ENSG00000234391, SSX9P, LINC01278, STARD8, LOC124905233, RNF128, ENSG00000179101, IGSF1, SMIM10, MAGEA1, BGN, RPL18AP16,
PLXNB3, TMLHE, AMELY, ENSG00000226863, ENSG00000286009, FAM87B, ENSG00000290784, ENSG00000217801, AL645608.8, LINC01342, MIR200A, MIR200B, RN7SL657P, AL590822.1, LOC124903824, MIR4251, ENSG00000287828, AL031848.1, MIR34A, AL139424.3, LRRC38, LOC107984918, SRARP, HSPB7, AL451042.1,
RNU1-5P, MFAP2, RCC2-AS1, CDA, ECE1-AS1, ENSG00000228823, IL22RA1, RCAN3AS, NCMAP, ENSG00000264443, CRYBG2, ZNF683, ENSG00000229247, ENSG00000235069, SFN, ENSG00000172746, FGR, THEMIS2, ENSG00000231468, RAB42, RN7SL371P, EEF1A1P46, TINAGL1, ENSG00000229167, SPOCD1,
CCDC28B, ENSG00000278997, ENSG00000228348, COL8A2, AC117945.1, LOC124904023, TMCO2, ENSG00000290111, FOXO6-AS1, ENSG00000291138, TAL1, RPL21P25, LOC105378710, C1orf185, SHISAL2A, ENSG00000230953, DMRTB1, TTC22, FYB2, LINC01748, KANK4, MIR6068, HNRNPCP9, AL033530.1, ENSG00000235079,
MSH4, DNAJB4, AC103591.3, GIPC2, ADGRL4, DNAI3, ENSG00000235501, ALG14, UBE2WP1, RN7SKP270, ENSG00000288810, FRRS1, ENSG00000225938, ENSG00000289612, ENSG00000228054, GSTM1, EPS8L3, CYMP-AS1, KCNA2, CD53, ENSG00000228040, LOC100421402, TSPAN2, FTH1P22, RNVU1-28,
ENSG00000290578, CCT8P1, RNVU1-1, RNVU1-3, ENSG00000274265, ENSG00000289614, AC242842.1, ENSG00000284964, ENSG00000206828, AL391335.1, RIIAD1, FLG-AS1, ENSG00000183586, ENSG00000238279, S100A1, S100A13, MIR6737, RPS27, NUP210L, RXFP4, SEMA4A, AL139130.1, MIR9-1, AL590666.4, SH2D2A,
SLAMF9, LINC01133, VANGL2, ENSG00000228917, ADAMTS4, NR1I3, FAM78B, RCSD1, AL031733.2, ENSG00000229612, LINC01681, PRRX1, TEX50, ZNF648, SHCBP1L, ENSG00000289099, HMCN1, ENSG00000235083, BRINP3-DT, RGS2-AS1, KCNT2, ENSG00000290125, ASCL5, AC103925.1, TNNT2,
MIR5191, PLEKHA6, LOC124900428, IL10, ENSG00000289071, ENSG00000287046, RNU5A-8P, KCNK2, SLC30A10, MIR194-1, ENSG00000231529, HLX, HLX-AS1, AC138393.3, RNU6-1008P, MIXL1, WNT3A, ENSG00000280157, AL136379.1, IBA57-DT, TRIM11-AS1, RNA5SP19, RNA5S13, RNU4-77P, AL713868.1,
ENSG00000228044, MTND4P10, MTND4LP21, MTND3P8, NID1, ENSG00000224727, LINC02774, LINC00200, PFKP-DT, AL357833.1, ENSG00000205488, AL732437.1, LOC105376381, ITIH5, ENSG00000203414, AL157392.4, ENSG00000235410, VIM-AS1, SLC39A12, AMD1P1, LOC124902392, ENSG00000277563, ENSG00000279029, GPR158-AS1, LINC00836,
ENSG00000236894, LRRC37A6P, ENSG00000286694, RNU6-1167P, ENSG00000228702, WDFY4, CHAT, C10orf53, AL117341.1, ENSG00000289834, ENSG00000228065, RPL12P8, SPOCK2, AC063962.1, ENSG00000225652, AL603756.1, CDHR1, IFIT2, SLC16A12, ENSG00000232805, FRA10AC1, GOLGA7B, GOLGA7B-DT, ENSG00000232230, AL133387.1,
CALHM3, AL360182.2, ENSG00000234393, TDRD1, GRK5-AS1, MIR4681, ENSG00000282413, HMX3, LINC02641, AL357127.1, AL513190.1, FANK1-AS1, AL355537.2, ENSG00000289039, ENSG00000289633, FUOM, ENSG00000254536, AC136475.3, IFITM3, AC136475.5, AP006621.4, KRTAP5-5, TNNI2, AC051649.1, UBQLN3,
TRIM6, TRIM6-TRIM34, LOC101927825, MIR5691, RN7SKP50, DKK3, AC009869.1, SOX6, MYOD1, ENSG00000254966, ENSG00000279266, SLC17A6, SLC17A6-DT, ENSG00000255505, MUC15, ENSG00000242353, ENSG00000281880, ENSG00000285283, DEPDC7, PAMR1, ALKBH3-AS1, AC087521.3, TSPAN18, ENSG00000254497, ENSG00000255007,
CREB3L1, SPI1, MIR4487, ENSG00000254518, SEPTIN7P11, OR4D9, TCN1, ZP1, ENSG00000256196, SAXO4, BEST1, SNORD28, LOC124900306, ENSG00000285388, FERMT3, AP003774.1, PYGM, ENSG00000289259, ENSG00000279243, AP000769.6, GAL3ST3, TMEM151A, BRD9P1, ENSG00000231793, MRGPRF-AS1,
ENSG00000255606, KRTAP5-7, ALG1L9P, AP001972.4, LOC124902723, LOC124902727, NOX4, FAT3, MTNR1B, LOC643381, ASS1P13, CWF19L2, MIR34C, MIR34B, HOATZ, LAYN, APOA5, TAGLN, AP004609.1, THY1, MIR100HG, RNU6-592P, CRTAM, JHY, AP001970.1,
VWA5A, KIRREL3-AS3, ENSG00000289398, KCNJ5-AS1, ENSG00000279711, LINC02684, SLC6A12-AS1, ENSG00000287698, AC005912.2, RNU6-174P, CCND2, ENSG00000285901, LINC02443, RN7SL391P, ENSG00000247853, SCARNA11, C1R, RBP5, ENSG00000255977, GPRC5D-AS1, ARHGDIB, PDE3A, ENSG00000256879, KCNJ8, AC019209.3,
TSPAN11, ENSG00000289310, PDZRN4, ENSG00000257906, DDN, DDN-AS1, ENSG00000291295, FAIM2, BIN2, TAMALIN, KRT7, HOXC12, ENSG00000277994, HOXC11, SCAT2, PPP1R1A, IL23A, RBMS2, MIR1228, INHBE, LINC03235, LINC02403, ENSG00000256083, ENSG00000225422, GRIP1,
ENSG00000257818, ENSG00000258168, AC025575.2, AC011601.1, LINC02444, GLIPR1L1, AC121761.2, PHLDA1-AS1, MIR618, ENSG00000258815, LOC105369887, ENSG00000258125, ENSG00000258271, RNU4-41P, RPL9P24, IGF1, RNU7-94P, RN7SL387P, HVCN1, CCDC63, DTX1, TBX5, TBX3-AS1, AC079384.2, ENSG00000257465,
LOC105370024, AC004263.1, SIRT4, LRRC43, LOC128125816, ENSG00000257097, DNAH10, AC068790.6, ENSG00000178882, ENSG00000256128, AC079949.3, AC079949.1, AC079949.2, AC079949.5, AC055717.2, RIMBP2, ENSG00000279700, AC131212.1, LOC107984132, TUBA3C, TUBA3C-DT, MIR2276, ENSG00000234627, ENSG00000273628, ENSG00000229609,
ENSG00000215483, ENSG00000230710, ELF1, ENSG00000251106, RNU2-6P, AL157369.1, ENSG00000235957, ENSG00000237092, LINC00355, ENSG00000233460, SLITRK1, AL445647.1, GPC6, SOX21, CLDN10, CFL1P8, NALCN, NALF1, TEX29, LINC00454, BX072579.2, OR4K5, RNASE12, EGILA, RPGRIP1,
TRAV2, TRAV8-2, TRAV8-4, TRAV40, ENSG00000259003, ENSG00000259054, BCL2L2-PABPN1, REC8, NYNRIN, ENSG00000257976, MIR4307HG, ENSG00000286479, LINC02281, ENSG00000258038, AL133372.2, G2E3-AS1, AL352984.1, ENSG00000259022, ENSG00000253563, LINC00517, ENSG00000258568, LOC105370489, NID2, ENSG00000258503, LOC124903317,
LOC101927690, LINC01500, LINC03033, LINC01303, AL359232.1, RDH12, AL121820.2, LOC646548, LOC124903342, PAPLN, ENSG00000252839, ACOT1, ENSG00000258408, AC005225.2, MIR4505, ENSG00000289347, DGLUCY, RIN3, ITPK1-AS1, ASB2, TCL1A, AL158800.1, MEG3, ENSG00000274884, ENSG00000259161,
TNFAIP2, ENSG00000259717, LINC00605, CRIP1, ENSG00000257341, IGHV4-4, IGHV4-30-2, IGHVIII-38-1, IGHV3-57, IGHVIII-76-1, LOC283683, ENSG00000259425, ENSG00000291163, GOLGA6L2, ENSG00000271616, ENSG00000291258, GOLGA6L7, LCIIAR, LINC03034, ENSG00000223509, LINC02256, FMN1, LOC105370759, AC009268.2, RPS15P8,
ENSG00000259434, CCDC9B, LTK, SPTBN5, LOC105370792, TGM5, MIR1282, SERINC4, HYPK, ENSG00000250130, DUOXA2, DUOX2, AHCYP7, BCL2L10, WDR72, ENSG00000259301, MIR2116, RNU6-212P, ENSG00000240163, PIF1, MEGF11, SMAD3-AS1, AC027088.2, ENSG00000289525, ENSG00000243007,
CSPG4, CIMAP1C, ENSG00000187812, ENSG00000291009, ENSG00000260776, ENSG00000290665, CHRNA3, ENSG00000261303, FDPSP9, CFAP161, ENSG00000259692, ENSG00000260608, UBE2Q2P7, AC136698.1, ENSG00000290688, UBE2Q2P12, LOC102724135, ENSG00000259560, NTRK3-AS1, NTRK3, LINC01586, AC103739.1, AC108457.1, AC015574.1, AC012409.1,
AC015660.5, AC090907.3, LINC02348, ENSG00000286901, ENSG00000230428, Z97653.1, AL031710.2, MAPK8IP3-AS1, MEIOB, LINC00254, ENSG00000289722, PKD1-AS1, NTN3, ZG16B, AC004233.1, AC004233.2, GLIS2-AS1, AC020663.2, AC007223.1, MIR193B, LOC124903658, ENSG00000280265, OTOA, LOC107984851, HS3ST4,
LAT, ENSG00000279106, AC009093.6, ITGAL, ENSG00000261332, AC009088.3, LOC105371200, TP53TG3GP, ENSG00000290413, C2orf69P1, ENSG00000260909, ABCC11, CBLN1, ENSG00000261092, SALL1, LOC105371256, ENSG00000259725, SLC6A2, ADGRG3, CDH11, AC012325.1, ENSG00000280163, TPPP3, LCAT, DPEP2NB,
ENSG00000279693, LOC100420066, AC009127.1, LDHD, LINC02125, ENSG00000279378, AC092723.5, AC135012.2, ENSG00000289423, JPH3, LOC124903750, ENSG00000260443, URAHP, ENSG00000262434, AC099684.3, LOC101927839, ZFP3, ZFP3-DT, ENSG00000267047, ENSG00000267532, FGF11, ATP1B2, KCNAB3, ENSG00000262730, SNORD118,
LOC124903916, RNU7-43P, MFSD6L, RCVRN, ENSG00000264176, AC084167.1, MYOCD, ENSG00000251537, AC005324.5, ENSG00000227790, ENSG00000290377, AC104024.3, ENSG00000265916, KCNJ12, LOC124903956, LOC101927018, ENSG00000263370, RPS17P3, ENSG00000287506, CCL2, CCL8, AC022706.1, LYZL6, CCL4, CCL4L2,
PLXDC1, ENSG00000280177, MED24, KRT10-AS1, KRT14, ZNF385C, AC099811.1, STAT5A, CNTNAP1, CCR10, WNK4, TMEM106A, HEXIM2-AS2, SPATA32, STH, TBX21, ENSG00000263798, AC018521.2, ENSG00000289599, ENSG00000244649, LINC03057, AC027801.1, TMEM92, AC091062.1, TSPOAP1,
MIR4736, TSPOAP1-AS1, RNVU1-34, SMG8, ENSG00000280852, H3P42, CHCT1, ENSG00000289926, ACE3P, GH2, CD79B, ENSG00000271779, ENSG00000265982, ARHGAP27P1-BPTFP1-KPNA2P3, MIR6080, AC007448.5, ABCA8, KCNJ16, ENSG00000230258, ENSG00000228639, LINC01152, CPSF4L, AC064805.1, SLC16A5, AC005837.4,
LOC105371899, ENSG00000280122, TMC8, ENSG00000267737, ENSG00000289922, LOC124904076, ENSG00000280351, ENSG00000279692, MIR4740, ENSG00000278200, ENSG00000289140, NPB, ENSG00000280407, MIR4525, ENSG00000266575, ENSG00000132204, EPB41L3, GACAT2, AP006219.1, PIEZO2, AP005137.2, ENSG00000267199, ENSG00000267570, AP005131.2, AC006557.3,
AC011731.1, PSMA8, AQP4-AS1, MIR3929, LOC100422497, LOXHD1, SKOR2, LIPG, BOD1L2, AC100775.1, AC105105.1, GRP, LINC02864, AC103808.3, ZNF516-AS1, AC027575.2, ENSG00000266844, AC044873.1, ENSG00000279981, ENSG00000267530, LOC101928450, AC004528.1, ENSG00000279753, AC027307.3, ENSG00000267125,
GNA15, LOC105372244, ENSG00000266959, ENSG00000279590, AC016586.1, MIR7-3HG, AC010336.3, ACTL9, COL5A3, MIR199A1, ZNF439, KLF1, ENSG00000267598, ENSG00000213253, MIR27A, MIR23A, MIR24-2, ENSG00000268564, UCA1, CLEC4OP, F2RL3, AC010463.3, JAK3, KCNN1, RPS18P13,
ENSG00000269145, CIST1, RN7SL513P, TM6SF2, ENSG00000267629, CILP2, SLC7A10, FXYD3, MIR6887, LGI4, HAMP, FFAR3, ETV2, ENSG00000226510, HSPB6, KIRREL2, ENSG00000280194, ENSG00000267375, AC118344.1, CEACAM21, AC243960.1, AC011497.1, CXCL17, ZNF222, ENSG00000267022,
ENSG00000267144, ZNF225, MARK4, FOXA3, LOC105372424, SLC8A2, CARD8, IZUMO1, CGB2, ENSG00000267335, CGB1, CGB7, ENSG00000283251, PTH2, GFY, SNORD35B, FCGRT, ADM5, IZUMO2, ENSG00000142539, SPIB, MYBPC2, ENSG00000268518, CLEC11A, KLKP1,
KLK4, KLK8, KLK10, AC008750.5, CEACAM18, ZNF577, ZNF649-AS1, ZNF350-AS1, ZNF350, ENSG00000270248, ENSG00000243680, AC011468.3, AC010320.4, ZNF702P, ENSG00000290987, CACNG6, AC245884.8, NLRP2, NLRP7, GP6, EPS8L1, TNNT1, MIMT1, ZIM2, ENSG00000288830,
MYT1L, AC108488.1, ENSG00000289033, AC104794.4, LINC01954, ENSG00000239899, CYRIA, AC012065.1, GDF7, ENSG00000235497, ENSG00000224361, ENSG00000233747, EMILIN1, SPATA31H1, ENSG00000227938, RNA5SP89, YIPF4, RNU6-951P, AC009413.2, C1GALT1C1L, ENSG00000276229, ENSG00000277311, ENSG00000277809, RPL36AP14, EHBP1-AS1,
AC012370.1, AC118345.1, ENSG00000225392, ADD2, ANKRD53, OR7E46P, LBX2, LBX2-AS1, TACR1, CTNNA2, ENSG00000229385, AC106874.1, CD8A, AC068279.2, RGPD2, MTATP8P2, LOC107985911, LSP1P4, ATP5F1BP1, LOC105373508, AC108868.1, ST6GAL2, SULT1C4, ENSG00000236307, PGM5P4-AS1,
DDX11L2, AC104653.2, DPP10-AS1, LOC124907880, CYP27C1, AMMECR1L, ENSG00000229758, LINC02572, ENSG00000286957, ENSG00000290616, ZEB2, ZEB2-AS1, ENSG00000275372, ENSG00000232606, ENSG00000287115, LOC105373682, AC104777.2, AC079790.1, ERMN, OR7E28P, LY75, LY75-CD302, PLA2R1, SLC38A11, SCN2A,
CTAGE14P, NOSTRIN, ENSG00000288958, LOC100289479, RPL5P7, AC016737.2, LINC01305, AC010894.3, ENSG00000279884, ENSG00000237380, HOXD3, AC009336.1, RNU5E-9P, AC010680.5, CALCRL, ENSG00000233996, BOLL, AOX1, CASP10, ENSG00000204196, ENSG00000277502, VWC2L, AC092844.1, LINC01280, ENSG00000233143,
CATIP-AS2, CYP27A1, WNT6, WNT10A, FEV, CFAP65, SCG2, FAM124B, SLC19A4P, SLC19A3, PID1, SP140L, B3GNT7, AC017104.6, AC019130.1, INPP5D, AC013726.1, TMEM74B, ENSG00000274269, SNPH, ENSG00000288577, ENSG00000252096, SYNCRIPP1, ENSG00000280229, LOC284788,
LINC03125, ENSG00000290901, DUSP15, TSPY26P, SUN5, MYL9, AL109614.1, SNORA71D, EMILIN3, GDAP1L1, WFDC2, ACOT8, ZSWIM3, ZMYND8, AL137078.2, LINC01271, RN7SL636P, LINC01524, RNU7-14P, DOK5, RNU6-929P, PHACTR3, ENSG00000275437, AL499627.1, COL9A3,
ENSG00000236527, MIR124-3, LOC105372725, TNFRSF6B, LIME1, ENSG00000273047, NPBWR2, LOC102724023, LOC102724594, LOC102724652, ENSG00000278678, ENSG00000226580, BTG3-AS1, ENSG00000226043, JAM2, ENSG00000237646, DSCAM-AS1, DSCAM, ENSG00000280109, MX2, UMODL1-AS1, TFF3, AP001625.2, TSPEAR-AS1, TSPEAR,
ITGB2, ITGB2-AS1, PICSAR, AL133493.2, COL6A1, DUXAP8, ENSG00000232305, AC016026.2, CLDN5, AC007663.4, SCARF2, AIFM3, TMEM191C, ENSG00000228161, IGLV1-51, FBXW4P1, RN7SL263P, C22orf15, MYO18B, ENSG00000278404, C22orf31, RASL10A, LOC102723305, NEFH, AC000035.1,
CABP7, CABP7-DT, LIF-AS1, OSM, ENSG00000289888, TCN2, AL008719.1, AL008723.1, SYN3, ENSG00000231467, RAC2, ENSG00000272694, MGAT3, MIURF, ENSG00000226085, RN7SKP210, EP300, SLC25A5P1, PHETA2, LOC101927344, SERHL, TTLL1-AS1, LINC00229, BX539320.1, MIR6821,
KLHDC7B, CHL1, ENSG00000224318, LOC105376944, GHRL, LOC102723663, AC022001.3, LINC02022, GADL1, TRIM71, AC126118.1, ENSG00000231243, ENSG00000289169, RPL7AP83, LOC124906232, HHATL, ENSG00000226933, CCRL2, CCR5AS, ENSG00000288718, IHO1, ENSG00000235058, ENSG00000285685, ITIH4, SAMMSON,
HMGB1P36, ENSG00000270562, UBE2Q2P9, AC112219.2, CNTN3, ENSG00000241622, HTR1F, LOC105377198, ENSG00000241754, MORC1, TAGLN3, AC108693.2, GAP43, HCLS1, CD86, CASR, CSTA, ALG1L1P, ALDH1L1, ALDH1L1-AS2, KBTBD12, DNAJB8, AC080005.1, ENSG00000249846, AC097105.1,
AC016931.1, SLC35G2, IL20RB, LINC01391, FOXL2, ZBTB38, ENSG00000242440, ENSG00000243347, IGSF10, AC084036.1, SLC66A1LP, LXN, RARRES1, LOC100287290, LINC01192, SLITRK3, CLDN11, ENSG00000285218, MIR7977, KCNMB3, H3P13, PEX5L-AS2, ENSG00000145075, LINC03184, KLHL6,
RPS3P3, ENSG00000283390, LINC02043, TP63, LINC02028, ENSG00000225742, MUC20, UBXN7-AS1, AC024560.1, AC024560.5, ZNF732, RNF212, AC092535.4, ENSG00000270090, AC105415.1, ENSG00000284847, S100P, ENSG00000279859, SLC2A9, FAM184B, PPARGC1A, ENSG00000248685, ENSG00000248215, ENSG00000261761, LINC01258,
TLR1, LINC02265, ZAR1, LNX1, PDGFRA, ENSG00000227725, ENSG00000162840, ENSG00000289942, NPFFR2, CXCL8, CXCL6, CXCL1, CXCL5, ENSG00000287037, SHROOM3, PRDM8-AS1, NAP1L5, MIR3684, ENSG00000286147, QRFPR, ENSG00000250698, HHIP, HHIP-AS1, ENSG00000251455, RPS3AP18,
ENSG00000248552, MARCHF1, SPOCK3, ENSG00000288776, HAND2, HAND2-AS1, LOC112268472, LINC01093, SORBS2, ENSG00000213332, LRRC14B, IRX4-DT, LOC124901165, ENSG00000205976, AC092336.1, CDH12, LINC02104, RPSAP38, AC008875.3, AC112187.3, LINC02105, ASS1P9, AC034238.3, ENSG00000249410, ANKRD55-AS1,
ADAMTS6, ENSG00000253801, ENSG00000248884, ENSG00000249352, IQGAP2-AS1, AC108482.1, HAPLN1, MEF2C-AS2, LIX1, ENSG00000251026, CMC1P2, ARL14EPL, SNCAIP-AS3, AC113398.2, EPIST, LINC02900, ENSG00000274934, RNU6-1148P, LRRTM2, ENSG00000242683, MZB1, PROB1, CXXC5-AS1, CD14, PCDHA5,
PCDHB1, PCDHB7, PCDHGA2, PCDHGB4, SLC6A7, CD74, SYNPO, GPX3, FAT2, ADAM19, AC025437.4, AC025437.5, ADRA1B, LINC01847, ENSG00000248222, ENSG00000279752, SLIT3, LINC01366, ENSG00000288615, LOC100128059, ENSG00000288737, LINC01411, RGS14, DOK3, GRM6,
AC136628.1, ENSG00000290043, ENSG00000285865, ENSG00000278965, LOC102725231, IRF4, ENSG00000289842, AL162718.3, F13A1, AL158817.1, ENSG00000217746, H2BC2P, H2AC2P, TRIM38, ENSG00000234816, H2BC3, BTN2A3P, BTN1A1, ZNF391, GPR89P, LOC100131289, RN7SL471P, OR2P1P, HLA-A, ENSG00000227766,
RNF39, HCG20, TNF, ENSG00000227198, HSPA1A, SLC44A4, ENSG00000225914, HLA-DRA, HLA-DMB, AL645941.1, COL11A2, LINC00336, PNPLA1, ENSG00000216412, TREML2, MDFI, ENSG00000219222, MYMX, ENSG00000272442, ENSG00000261080, RPL36P10, COL21A1, KHDRBS2, ENSG00000227706, AL713998.4,
AL606923.2, RIMS1, ENSG00000235174, RNU6-975P, CGA, ENSG00000234426, AL033379.1, PRDM13, SIM1, RPL3P7, RNU6-653P, SNORA40C, LINC02527, KRT18P65, ENSG00000289198, CALHM4, FAM162B, KIAA0408, LAMA2, SNORD101, TCF21, TARID, AL355881.1, ENSG00000283265, ENSG00000220412,
LINC02539, TXLNB, ENSG00000288714, ENSG00000276680, ENSG00000289851, ENSG00000216621, RAET1M, IYD, LINC02840, ENSG00000287092, ENSG00000289830, SRP72P2, TAGAP, ENSG00000288845, ENSG00000276413, ENSG00000276960, ENSG00000274903, AGPAT4, LOC124901499, AL137005.1, AL450345.1, AL133538.1, ENSG00000280991, RPS6KA2-IT1, FAM157D,
ENSG00000249852, MIR339, CARD11, SDK1-AS1, CCZ1, GRID2IP, ZNF853, ENSG00000271253, TMEM196, LINC01162, ASS1P11, RPS2P32, ENSG00000290025, ENSG00000290106, ENSG00000253552, HOXA6, HOXA3, ENSG00000272801, ENSG00000273433, MIR196B, ENSG00000273961, ENSG00000276496, ENSG00000278334, AQP1, NEUROD6,
PDE1C, AC018637.1, SLC25A5P5, TBX20, ENSG00000289335, ENSG00000270889, ENSG00000226220, HECW1, AC005537.1, PGAM2, AC017116.1, MIR6838, NACAD, ENSG00000251378, ZPBP, ENSG00000287521, DDC, PHKG1, LINC02848, AC092634.4, BNIP3P11, ZNF138, ENSG00000177418, NSUN5P2, LOC124901671,
ELN, ELN-AS1, LAT2, GTF2IRD2, PMS2P2, STAG3L1, UPK3B, ENSG00000226230, MAGI2, ABCB4, ABCB1, ENSG00000228928, ZNF804B, COL1A2, PDK4, RNU6-532P, TFR2, RN7SKP54, SERPINE1, RNU6-1104P, RASA4B, RASA4, ENSG00000287011, LSMEM1, ENSG00000273571,
ENSG00000275054, ASZ1, AC004946.1, PTPRZ1, ASB15-AS1, MIR592, AC000123.1, ENSG00000279265, FLNC, LINC03008, CPA5, ENSG00000277269, TMEM140, ENSG00000271414, TMEM178B, TRBV12-1, TRBV14, TRBJ2-1, TRBJ2-2, TRBJ2-2P, TRBJ2-3, TRBJ2-4, TRBJ2-5, TRBJ2-6, TRBJ2-7,
ENSG00000279223, EPHA1-AS1, TCAF2, ENSG00000290786, ENSG00000270729, OR2Q1P, ENSG00000289052, LINC01287, ENSG00000280266, OR4F21, AC100810.3, ENSG00000253853, LOC105377797, ENSG00000284728, ENSG00000291048, AC087269.3, SOX7, LOC101929269, BLK, OR7E158P, MIR3622B, ENSG00000279302, MIR3622A, AC025871.2, FBXO16,
LOC107986935, LOC124906685, AC091182.2, AC124067.4, AC137579.1, AC016813.1, ZMAT4, PLAT, ENSG00000253688, ENSG00000233858, ENSG00000253455, ENSG00000253702, CLXN, AC013701.2, SOX17, LOC101929488, DNAJC5B, ENSG00000288966, ENSG00000250979, CASC9, LOC102724858, MIR5708, CA1, CA3, RNU6-925P,
LOC105375635, PIP4P2, MIR3150BHG, MIR3150A, MIR3150B, NCALD, PKHD1L1, CSMD3, LINC00861, ENSG00000253543, PCAT2, LOC124902027, ENSG00000225259, LOC101927845, PEG13, ENSG00000253266, MROH5, LOC124902031, ENSG00000289477, ENSG00000289411, LY6K, AC067930.3, MAPK15, AC109322.2, AF235103.3,
DDX11L5, PGM5P3-AS1, ENSG00000284986, ENSG00000231808, AL358976.2, ENSG00000237553, RPL23AP57, PTPRD-AS1, AL137017.1, AL512643.2, AL391834.1, IFNB1, TEK, RNA5SP281, ENSG00000231991, MIR4540, ENSG00000233111, ENSG00000237846, ENSG00000284116, FAM27C, PGM5-AS1, GDA, LOC101927234, ENSG00000276535, SHC3,
AL355607.1, ENSG00000229694, LOC105379829, SUSD3, AL360020.1, GABBR2, ABCA1, ENSG00000234323, RNF183, AKNA, TNFSF8, BRINP1, AL162424.1, AL359636.1, AL359636.2, SNORA65, PHYHD1, ENSG00000224307, UBE2V1P4, AL669970.2, CCDC187, SNORA17A, ENSG00000281808, PTGDS, ENSG00000284341,
ENSG00000289959, RPL12P49, ADGRG2, DDX53, MAGEB2, MAGEB1, DMD, ENSG00000185638, LANCL3, AL592164.1, ENSG00000214045, RNU6-707P, SSX5, LOC100420083, SSX1, SSX3, ENSG00000225055, SLC38A5, KCND1, ENSG00000279422, SYP-AS1, CCDC22, NAP1L2, ITM2A, SH3BGRL,
HMGN5, DACH2, PCDH11X, FAM133A, NAP1L3, ARMCX2, BEX5, GPRASP3, IL1RAPL2, LOC101928335, ENSG00000288595, KLHL13, STEEP1, ENSG00000279601, CHCHD2P1, RAB33A, LOC124905218, ENSG00000241418, ENSG00000231513, GPR101, FGF13-AS1, LDOC1, SPANXA2-OT1, SLITRK4, MAGEA8,
ENSG00000230899, CSAG1, MAGEA12, CSAG4, LOC124905237, PNMA3, ZFP92, ARHGAP4, F8, F8A1, IL9R, AC006157.1, ENSG00000291032, TMSB4Y, ENSG00000290853
